Organism: Mus musculus
Source: miEAA, GO Annotations indirect mature

microRNAs (61):
mmu-miR-511-3p, mmu-miR-324-3p, mmu-miR-297a-5p, mmu-miR-362-5p, mmu-miR-211-5p, mmu-miR-143-3p, mmu-miR-7a-1-3p, mmu-miR-466k, mmu-miR-297b-3p, mmu-let-7b-5p, mmu-miR-9-5p, mmu-miR-466l-5p, mmu-miR-181a-5p, mmu-miR-466a-3p, mmu-miR-467g, mmu-miR-185-5p, mmu-miR-669m-3p, mmu-miR-466c-3p, mmu-miR-145a-5p, mmu-miR-881-3p, mmu-miR-466b-3p, mmu-miR-7a-2-3p, mmu-miR-3098-3p, mmu-miR-136-5p, mmu-miR-466n-3p,
mmu-miR-34b-5p, mmu-miR-329-3p, mmu-miR-741-3p, mmu-miR-223-3p, mmu-miR-712-5p, mmu-miR-466i-3p, mmu-miR-669f-3p, mmu-miR-467f, mmu-miR-466f-3p, mmu-miR-466e-5p, mmu-miR-876-5p, mmu-miR-466a-5p, mmu-miR-362-3p, mmu-miR-3473a, mmu-miR-425-5p, mmu-miR-466p-5p, mmu-miR-3063-3p, mmu-miR-466p-3p, mmu-miR-7b-5p, mmu-miR-466e-3p, mmu-miR-188-5p, mmu-miR-882, mmu-miR-203-3p, mmu-miR-466i-5p, mmu-miR-1224-5p,
mmu-miR-692, mmu-miR-544-3p, mmu-miR-1198-5p, mmu-miR-5125, mmu-miR-204-5p, mmu-miR-376c-3p, mmu-miR-1904, mmu-miR-3086-3p, mmu-miR-466d-3p, mmu-miR-466d-5p, mmu-miR-1187

microRNA set: protein kinase C activity (GO:0004697)
